# DNA damage checkpoint signaling

Organism: Gallus gallus
Source: Gene Ontology annotations
Aspect: biological process
Evidence codes: IBA biological aspect of ancestor; IEA electronic annotation; IMP mutant phenotype; ISS sequence or structural similarity

A signal transduction process that contributes to a DNA damage checkpoint.

Genes annotated directly (8):
- ATM (ATM serine/threonine kinase): involved in, IBA; IEA
- ATR (ATR serine/threonine kinase): involved in, IBA; IEA
- CEP63 (centrosomal protein 63): involved in, IMP PMID:19182792
- CHEK1 (checkpoint kinase 1): involved in, IEA; ISS
- DOT1L (DOT1 like histone lysine methyltransferase): involved in, IBA; IEA
- TP53BP1 (tumor protein p53 binding protein 1): involved in, IBA
- UFL1 (UFM1 specific ligase 1): involved in, IEA; ISS
- USP28 (ubiquitin specific peptidase 28): involved in, IBA; ISS

Genes annotated directly: involved in, IEA (21):
ATRIP, CLOCK, CLSPN, DONSON, DTX3L, E2F1, EIF2AK4, ERCC6, H2AX, HINFP, HUS1, INTS7, PARP9, PRPF19, RAD1, RAD17, RAD9A, RAD9B, STK38, TIPRL, TOPBP1

Shown not to apply (1):
- MAD2L2 (mitotic arrest deficient 2 like 2): involved in, IMP PMID:15988022

Further genes annotated to more specific terms (38):
PMS2, TSNAX, CDK5RAP3, ATF2, GLTSCR2, RINT1, ABRAXAS1, RPA2, DTL, BRE, WAC, EME2, FZR1, MRE11, TIPIN, TAOK1, CCND1, UIMC1, MRNIP, NEK11, RPS27L, MSH6, TICRR, NBN, FANCD2,
CDK1, FBXO31, PLK1, SDE2, TIMELESS, RFWD3, EME1, TAOK3, BLM, PRKDC, BRCA1, MBTPS1, BRCC3

Identifier: GO:0000077
Synonyms: DNA damage checkpoint; signal transduction involved in DNA damage checkpoint
Parent terms: is a DNA integrity checkpoint signaling; is a signal transduction in response to DNA damage
Child terms with annotated genes: mitotic DNA damage checkpoint signaling (46)
